# Paranoia

Organism: Homo sapiens
Source: DisGeNET, curated associations
Class: Mental or Behavioral Dysfunction

Associated genes (11):
- DBH (dopamine beta-hydroxylase): score 0.35; CTD; 3 papers
- AKR1C4 (aldo-keto reductase family 1 member C4): score 0.31; CTD; 1 papers
- SLC6A3 (solute carrier family 6 member 3): score 0.31; CTD; 1 papers
- DNAH8 (dynein axonemal heavy chain 8): score 0.30; CTD; 1 papers
- HLA-A (major histocompatibility complex, class I, A): score 0.30; PSYGENET; 1 papers
- HLA-DRB4 (major histocompatibility complex, class II, DR beta 4): score 0.30; PSYGENET; 1 papers
- HSD3B2 (hydroxy-delta-5-steroid dehydrogenase, 3 beta- and steroid delta-isomerase 2): score 0.30; CTD; 1 papers
- TCF4 (transcription factor 4): score 0.30; PSYGENET; 1 papers
- TYK2 (tyrosine kinase 2): score 0.30; CTD; 1 papers
- ICE2 (interactor of little elongation complex ELL subunit 2): score 0.30; CTD; 1 papers
- MANEA (mannosidase endo-alpha): score 0.30; CTD; 1 papers

UMLS: C1456784
